Organism: Escherichia coli K-12
Source: Gene Ontology annotations
Aspect: molecular function
Evidence codes: IDA direct assay; IEA electronic annotation; NAS non-traceable author statement

Genes annotated directly: enables, IEA (6):
fdhF, fdnG, fdnI, fdoG, fdoI, ydeP

Complexes and other annotated entities (2):
- Formate hydrogenlyase-H/Hydrogenase-3 complex: enables, IDA PMID:25157147
- Formate hydrogenlyase-H/Hydrogenase-4 complex: enables, NAS PMID:22771922

GO term: formate dehydrogenase (NAD+) activity
Catalysis of the reaction: formate + NAD+ = CO2 + NADH.
Identifier: GO:0008863
Parent terms: is a oxidoreductase activity, acting on CH or CH2 groups, NAD or NADP as acceptor
